proton transmembrane transport
Candida dubliniensis CD36, Gene Ontology annotations

The directed movement of a proton across a membrane.

Identifier: GO:1902600
Synonyms: hydrogen ion transmembrane transport; hydrogen transmembrane transport
Parent terms: is a monoatomic cation transmembrane transport
Child terms with annotated genes: proton export across plasma membrane (2)
Aspect: biological process
Evidence codes: IEA electronic annotation

Genes annotated directly: acts upstream of or within, IEA (17):
ATP1, ATP2, CD36_10080, CD36_12170, CD36_12320, CNH1, CUP5, NHX1, STV1, VMA10, VMA11, VMA13, VMA2, VMA4, VMA5, VMA7, VPH1

Further genes annotated to more specific terms (1):
PMA1
